Drugs and their targets in the Therapeutic Target Database (DSigDB)
Organism: Homo sapiens

TCAD: inhibitor of IMPDH2, IMPDH1
Mycophenolic bis(sulfonamide): inhibitor of IMPDH2, IMPDH1
BGP-15: drug s of INS
NVP-TAE684: inhibitor of INSR
Glargine: drug s of INSR
NovoRapid: drug s of INSR
Velosulin: drug s of INSR
Humalog: drug s of INSR
Insulin: drug s of INSR
CHEMBL2104391: drug s of INSR
RACLOPRIDE: drug s of INSR; stimulator of INSR
CHEMBL210658: inhibitor of IRAK4
CHEMBL426133: inhibitor of IRAK4
piceatannol: inhibitor of IRF3
Maggiemycin: inhibitor of ITGA2
CHEMBL218226: inhibitor of ITGA2, ITGB3
CHEMBL219603: inhibitor of ITGA2, ITGB3
CHEMBL220128: inhibitor of ITGA2, ITGB3
Firategrast: antagonist of ITGA4; drug s of ITGA4
BIO-1211: antagonist of ITGA4
Zaurategrast: antagonist of ITGA4; drug s of ITGA4
LFA703: inhibitor of ITGAL
CHEMBL443362: inhibitor of ITGAV
CHEMBL446897: inhibitor of ITGAV
CHEMBL437813: inhibitor of ITGAV
CHEMBL452724: inhibitor of ITGAV
CHEMBL413574: inhibitor of ITGAV, ITGB3
CHEMBL272436: inhibitor of ITGAV, ITGB3
CHEMBL241297: inhibitor of ITGAV, ITGB3
CHEMBL406680: inhibitor of ITGAV, ITGB3
CHEMBL381590: inhibitor of ITGAV, ITGB3
CHEMBL406912: inhibitor of ITGAV, ITGB3
CHEMBL437072: inhibitor of ITGAV, ITGB3
CHEMBL377066: inhibitor of ITGAV, ITGB3
CHEMBL204309: inhibitor of ITGAV, ITGB3
CHEMBL539338: inhibitor of ITGAV, ITGB3
CHEMBL438186: inhibitor of ITGAV, ITGB3
CHEMBL379056: inhibitor of ITGAV, ITGB3
CHEMBL238484: inhibitor of ITGAV, ITGB3
CHEMBL407126: inhibitor of ITGAV, ITGB3
